# NCIH1694

Organism: Homo sapiens
Source: Harmonizome dataset DepMap CRISPR Gene Dependency
Set type: cell line
Association: gene-cell line associations by sensitivity of cell line to gene knockdown
Measurement: relative cell proliferation

Small Cell Lung Cancer cell line (Cancer Dependency Map)

Genes (485):
AKAP8, PNPLA6, CYP46A1, NCF2, NEUROD1, RNF146, POLR3GL, CPPED1, SLC9C2, VRK2, ZNF79, STK32A, KIAA1549L, BCL11B, POGLUT2, FOXG1, STX12, ZNF397, LRRC58, ASB17, ZSWIM5, EMILIN1, C8A, IGFBP4, TAP2,
CTSV, P2RX2, MAGEB18, MYO3A, PRRG1, SIK1, RHCG, NXT2, PLEKHH2, NFIA, KLHL20, PTPRO, CDRT15, METTL9, CCT6B, ZDHHC9, CEP170B, IL17REL, PATJ, CD6, ABHD18, DTD1, AIMP1, VIPR2, PCYOX1,
STPG1, IL12RB2, ZRANB1, KIR2DL4, SUCO, PAIP2B, TUSC3, SLC35A1, CMYA5, EEF2K, HYCC2, KCNA3, CLNK, LRRC45, NEMP1, CPO, TNMD, SH3KBP1, SEC16B, DECR1, CPNE5, FRY, GORASP1, PLOD2, PALS1,
PRR16, A2M, PDZRN4, FCER2, FBXL5, KIAA0586, GUF1, C19orf33, ADAMTS9, HK1, TMPO, FBXL8, PLA2G12B, GRINA, OR5B3, CTNNA2, STK25, UBN1, EFCAB11, CCN4, OR51D1, DSG2, ALB, PALMD, PCDH9,
C16orf46, TAL1, RARB, GARIN3, DRAM2, SEC14L4, GRIN3A, RIN2, AQP2, ACAA1, LDLRAD1, GZMB, PIM1, RTL1, MAST2, MREG, GPSM2, DEFB118, C9orf85, SIX1, SYDE1, ANKRD34B, NUP62CL, PGPEP1, FMO5,
UPF3A, DNAJC5G, OTOL1, PHF20, RAB11FIP2, NME9, TMEM151A, ARHGAP27, TRIM40, PGP, CCDC33, C19orf73, CDH17, ZNF507, ZNF213, DNAH10, DCHS2, SAV1, ARFGEF1, ZNF558, DYRK1A, GRIN2D, UNC13C, USP54, ZNF202,
IGSF6, OR5T3, GLOD4, LCE1D, OR5T2, CRYM, TRIM60, ZYG11B, UBE2Q1, NR0B1, CBLN2, CHD9, MID2, IL11, CDCA4, USP6, ZNF268, CELF1, CYP1B1, HAND1, OR5M10, KRTAP10-8, HNRNPH3, LPAR6, MAGI3,
PPP1R3G, EXO1, CHIT1, ADIG, ZNF354B, CDKN3, BTBD10, TECPR2, B9D1, SEC24A, CEP170, DLG4, SOD3, TNF, TENT5D, OR52E8, METTL8, ADAMTS20, RBIS, FOXJ3, DMRTB1, INSL5, ASPM, POFUT2, RNF130,
SAR1B, SGCB, TRIM9, MSC, SRSF12, DOCK4, CYB5R1, UNC5B, CCDC112, CHRNA1, TFR2, TRAFD1, FBRSL1, CYTH1, TMEM260, KDR, AP5Z1, RRBP1, ADAM9, COPS9, ZNF473, HSD11B1, DNAI4, SLC10A1, TCEAL2,
RGSL1, MCOLN3, PCDHAC1, DHRS2, TSACC, BBOF1, MICU1, TGFB2, NKAPD1, CDK2AP1, POC1A, SERPINE3, DCAF8L2, NRBF2, CALCOCO1, RAB4A, FAM20A, GID8, SPMIP8, SP100, NEGR1, TMEM106A, SAMD9L, UNKL, ACYP1,
PTGFR, ZNF366, SERPINB8, PNMA2, ABCA10, PCDHGA9, RGS13, CAB39, AP1G2, PHLDB3, ZNF613, SPAG4, ALX4, ABRAXAS1, CT47B1, TMED5, MAP3K20, ME1, CEP15, ST6GALNAC3, LIN7B, DNAJC19, IHH, OR10A3, TUBB2B,
DCST2, TUT4, DMRTA2, OR10AG1, ABHD13, MOK, SEMA3A, TRAPPC2L, SLC39A8, KDM5A, PRAM1, SLC35A5, MBOAT1, ADAMTS3, PYGO2, SMCHD1, DUSP3, CCDC63, GPX8, LDLRAD3, CABYR, BSPH1, CACNA2D1, PGBD4, CLEC7A,
ACTN2, KSR2, GRIK2, BICDL1, IQSEC3, GNLY, ACOT6, GGCX, DYNLRB2, ZRANB2, DLG3, PCDHB11, CCNB1IP1, MYCL, TAGLN, ZNF688, VWA1, MAL, HMGB4, SP2, CCDC88A, BNIP3, RGS4, RITA1, FAM8A1,
STXBP1, RFPL1, HACL2, HPS5, SYDE2, DYDC1, SP140, WDR20, STK26, OR4K5, PTPRF, CCDC78, TPM1, RNFT2, DTHD1, ZSCAN29, KCTD20, SOST, NFATC2IP, TRAPPC13, E2F3, EYA3, ADGRF4, CCDC50, TPTE2,
FAM169A, DGAT2, NDST4, STK35, ZNF706, GON4L, PAOX, BEST3, GPR26, UPK1B, ADSS1, CLEC3A, CDKL2, SRPK2, KBTBD2, PHKA1, CLPS, PATZ1, PMCH, GGT5, SLC44A3, P3H2, ERI3, VAX2, SLC1A4,
VEZF1, IDH2, CFC1B, LEFTY1, TOMM20L, NUP37, SPATA12, TRIQK, GBA1, HOMER3, DNAJB12, CFAP44, ZNF891, SLC36A1, WDTC1, GATD1, SULT1E1, LATS1, QPCT, SLC12A6, CFAP141, ATP1B4, SWI5, CCDC83, OR10K1,
SHOC1, MYLK2, OAT, MIGA1, FTCD, GBGT1, HPSE2, CYP2C18, KLHL21, MGAT3, VLDLR, TUB, SLC30A9, GFOD2, CCIN, OPRD1, RTN1, PDZRN3, MNX1, WNT1, ATG14, HABP2, ZBTB1, H3-5, SELENOO,
IL17C, SDCBP2, PAX2, SPINDOC, CNTN6, DUS4L, LRP1, RNF24, RAB2A, ZDHHC11, YTHDF2, DNAI3, PLEKHO1, UGT8, CASD1, FAF1, EML3, BLOC1S3, ARL14EPL, SLC25A24, KMT2E, EXOC3L1, OR6P1, SOCS4, PHKB,
ZNF664, DNAAF9, GRM3, SOX15, TDRD5, SSTR1, PLK5, COX10, ZDHHC7, ATP8B2, QTMAN, SNX21, C1orf185, ARMC5, KIAA1586, ATP5MJ, ARAP1, SPOP, TMEM216, CFAP100, CCL25, LY96, UBQLN3, SIRAL2, DCAF15,
BLOC1S6, PON2, ELMOD1, CLK2, PFKFB3, ITGAM, MRC1, TRIM46, ST8SIA5, RPL41

Link: https://depmap.org/portal/cell_line/ACH-000431
